Hepatic Steatosis MP:0002628
Mus musculus, Enrichr library MGI Mammalian Phenotype Level 4 2024

Set type: genes associated with a phenotype
Resource: http://www.informatics.jax.org/

Genes (172):
Abcg1 Abcg2 Abhd5 Acadl Acads Acadvl Adk Agpat2 Agpat5 Akr1b10 Aldob Alms1 Amfr Apc Apob Por Arnt2 Atf6 ATP5MF-PTCD1 Atxn2 Bag3 Bbs2 Bbs4 Bhmt Brd2
Brip1 Bscl2 C1qtnf1 C1qtnf9 C3 Cavin3 Cbs Cdkn1a Cebpa Ces1g Clock Cpt1c Cspg4 Cyp19a1 Cyp2e1 Ddit3 Dlk1 Dnajc7 Ebf1 Elovl5 Elovl6 Enho Epm2a Epm2aip1 Ercc1
Ffar4 Fgf21 Fstl3 G6pc1 Gk Gna11 Gnmt Golm1 Gprc6a Gpx7 Gstz1 Gucy2c Hadha Hadhb Helz2 Hmgcs2 Hnf1a Hnf4a Hprt1 Hsd11b1 Igf2bp1 Igfbp1 INS Insr Kdm3a
Kit Kmt2b Krt18 Krt8 Lcn2 Ldlr Lep Lepr Letmd1 Lgals3 Lipa Lipi Lmna Lpin1 Lrp6 Lta Lztfl1 Gck Mc4r Mgat4a Mir122 Mmut Mrps34 Mttp Nadk2
Ncoa5 Neil1 Neu2 Nlrp3 Nmu Nos3 Npc1 Npy5r Npy6r Nr1h3 Nr1h4 Nucks1 Oca2 Oma1 Osmr Pank1 Pcca Pck1 Pemt Pex2 Pex7 Pgrmc1 Pik3c2g Pitx3 Pla2g12b
Pla2g15 Pnpla2 Pnpla3 Pomc Pou3f2 Ppara Pparg Ppargc1a Ppargc1b Prkag2 Prox1 Rbl1 Rgn Rtn4rl1 Samd4 Scg5 Sec61a1 Sidt2 Sirpa Sirt7 Slc22a5 Slc25a13 Slc25a17 Slc2a4 Sln
Smg1 Snap25 Socs1 Sod1 Sod2 Steap4 Terf2ip Them5 Tiparp Tlr2 Tlr5 Tm6sf2 Tnf Trim37 Trp53 Trp53inp1 Tub Txnip Uros Vhl Wdfy2 Zfp14
